# microtubule anchoring at microtubule organizing center (GO:0072393)

Organism: Mus musculus
Source: miEAA, GO Annotations indirect mature

microRNAs (24):
- mmu-miR-26a-5p
- mmu-miR-16-5p
- mmu-miR-150-5p
- mmu-miR-124-3p
- mmu-miR-29b-3p
- mmu-miR-15b-5p
- mmu-miR-31-5p
- mmu-miR-29a-3p
- mmu-miR-29c-3p
- mmu-miR-149-5p
- mmu-miR-96-5p
- mmu-miR-497a-5p
- mmu-miR-1907
- mmu-miR-195a-5p
- mmu-miR-320-3p
- mmu-miR-322-5p
- mmu-miR-1894-5p
- mmu-miR-182-5p
- mmu-miR-15a-5p
- mmu-miR-181a-5p
- mmu-miR-129-5p
- mmu-miR-532-3p
- mmu-miR-5127
- mmu-miR-208a-5p
